Gene list: Beckwith-Wiedemann syndrome
Species: Homo sapiens
Database: Enrichr library Rare Diseases AutoRIF Gene Lists
Set type: genes associated with a disease
Resource: https://amp.pharm.mssm.edu/geneshot/

Genes (108):
TRPM5, BCR, SLC16A1, PKD2, POR, SPTBN1, NODAL, CTCF, KCNQ1, RRM1, INS-IGF2, PHLDA2, DLK1, SNRPF, MEST, CBS, POMC, SLC67A1, SGCE, GPC3, PAX3, LDHA, HIC1, NAP1L4, SOX2,
NLRP5, CD81, M6PR, MEN1, ABCC8, DNMT3L, PIK3CA, KCNJ11, TP53, FH, NF1, IGF1, GRB10, PLAGL1, MYOD1, ZNF215, ZNF214, HRAS, NLRP7, AFP, CTSD, PCNA, FAP, APC, TSPAN32,
ZNF143, CHAT, PTCH1, TSSC4, FGR, CDKN1A, ACCS, HBB, SMAD3, UBC, ZFP57, DENND2B, CDKN1B, ASCL2, PTEN, MYC, CTNNB1, ATM, IGF1R, GCK, CDKN1C, WT1, GNAS, NSD1, SNRPN,
SMPD1, TRPC7, GPC4, RB1, MTOR, IHH, GLUD1, WEE1, IGF2, CTSS, NLRP2, IDS, PLAG1, F5, FAS, CALCA, IGF2R, PEG3, TCF3, TRIO, INS, CDK4, SP2, IGFBP3, DAO,
CDK2, PAX7, KHDC3L, DIS3L2, PTER, DNMT1, PTH, HP
